microRNA set: transcriptional preinitiation complex
Species: Homo sapiens
Database: miEAA, miRPathDB GO Cellular component mature

microRNAs (1):
- hsa-miR-221-3p
